# proteoglycan binding

Organism: Xenopus tropicalis
Source: Gene Ontology annotations
Aspect: molecular function
Evidence codes: IBA biological aspect of ancestor

Binding to a proteoglycan, any glycoprotein in which the carbohydrate units are glycosaminoglycans.

Genes annotated directly (1):
- fn1 (fibronectin 1): enables, IBA

Further genes annotated to more specific terms (3):
dvl2 fzd7 mdk

Identifier: GO:0043394
Parent terms: is a protein binding; is a carbohydrate derivative binding
Child terms with annotated genes: heparan sulfate proteoglycan binding (1); syndecan binding (2)
